microRNA set: synaptic transmission, cholinergic (GO:0007271)
Species: Homo sapiens
Database: miEAA, GO Annotations indirect mature

microRNAs (94):
hsa-miR-1182, hsa-miR-1228-3p, hsa-miR-1233-3p, hsa-miR-129-5p, hsa-miR-1291, hsa-miR-1303, hsa-miR-1304-3p, hsa-miR-141-5p, hsa-miR-148a-3p, hsa-miR-148b-3p, hsa-miR-152-3p, hsa-miR-181a-5p, hsa-miR-1825, hsa-miR-1908-5p, hsa-miR-192-3p, hsa-miR-199a-3p, hsa-miR-199a-5p, hsa-miR-199b-5p, hsa-miR-2115-5p, hsa-miR-216b-3p, hsa-miR-30c-1-3p, hsa-miR-30c-2-3p, hsa-miR-3149, hsa-miR-3171, hsa-miR-3192-5p,
hsa-miR-323b-3p, hsa-miR-329-3p, hsa-miR-335-5p, hsa-miR-362-3p, hsa-miR-3659, hsa-miR-3663-5p, hsa-miR-3668, hsa-miR-3925-3p, hsa-miR-3941, hsa-miR-4270, hsa-miR-4292, hsa-miR-4423-5p, hsa-miR-4441, hsa-miR-4486, hsa-miR-4521, hsa-miR-4524a-3p, hsa-miR-4524b-3p, hsa-miR-4639-3p, hsa-miR-4649-5p, hsa-miR-4658, hsa-miR-466, hsa-miR-4672, hsa-miR-4687-5p, hsa-miR-4691-5p, hsa-miR-4701-5p,
hsa-miR-4732-5p, hsa-miR-4735-5p, hsa-miR-4775, hsa-miR-4781-3p, hsa-miR-4789-3p, hsa-miR-4794, hsa-miR-508-5p, hsa-miR-514b-5p, hsa-miR-5589-3p, hsa-miR-5692a, hsa-miR-574-5p, hsa-miR-590-3p, hsa-miR-603, hsa-miR-6131, hsa-miR-6501-5p, hsa-miR-6512-3p, hsa-miR-661, hsa-miR-664a-5p, hsa-miR-6720-5p, hsa-miR-6729-5p, hsa-miR-6731-5p, hsa-miR-6749-3p, hsa-miR-6754-5p, hsa-miR-6765-3p, hsa-miR-6775-3p,
hsa-miR-6788-5p, hsa-miR-6790-5p, hsa-miR-6791-5p, hsa-miR-6792-3p, hsa-miR-6794-3p, hsa-miR-6827-5p, hsa-miR-6843-3p, hsa-miR-6848-3p, hsa-miR-6849-3p, hsa-miR-6873-5p, hsa-miR-6878-5p, hsa-miR-744-3p, hsa-miR-759, hsa-miR-766-3p, hsa-miR-7703, hsa-miR-8085, hsa-miR-8485, hsa-miR-939-3p, hsa-miR-98-5p
